GO0001882 nucleoside binding
Mus musculus, miEAA, miRWalk GO mature

microRNAs (5):
- mmu-miR-190a-5p
- mmu-miR-133a-3p
- mmu-miR-9-5p
- mmu-miR-1a-3p
- mmu-miR-206-3p
